Autosomal dominant Charcot-Marie-Tooth disease type 2N
Homo sapiens, Orphanet rare diseases and associated genes

A mild form of axonal Charcot-Marie-Tooth disease, a peripheral sensorimotor neuropathy, characterized by distal legs sensory loss and weakness that can be asymmetric. Tendon reflexes are reduced in the knees and absent in ankles. Progression is slow.

Identifier: ORPHA:228174
Parent terms: is a Autosomal dominant Charcot-Marie-Tooth disease type 2

Associated genes (1):
- AARS1 (alanyl-tRNA synthetase 1): disease-causing germline mutation(s), PMID:20301462
